Gene set: melk
Organism: Homo sapiens
Source: Harmonizome dataset GeneRIF Biological Term Annotations
Set type: biological term
Association: gene-biological term associations from literature-supported statements describing functions of genes
Measurement: association by literature curation
maternal embryonic leucine zipper kinase.  (NCBI Entrez Gene Database, 9833)

Genes (7):
- BCL2L14 (BCL2 like 14)
- FOXM1 (forkhead box M1)
- MELK (maternal embryonic leucine zipper kinase)
- PTK2 (protein tyrosine kinase 2)
- PXN (paxillin)
- TPX2 (TPX2 microtubule nucleation factor)
- UBE2C (ubiquitin conjugating enzyme E2 C)
